Organism: Homo sapiens
Source: Rat Genome Database Pathway Ontology annotations
Evidence codes: EXP inferred from experiment

Genes annotated directly: EXP from SMPDB (25):
ACSS1, ACSS2, ADH1A, ADH1B, ALDH1B1, ALDH2, ALDH3A1, AOC1, CAT, COMT, CYP2E1, DBH, DCT, DDC, FAH, GOT1, GSTZ1, HAAO, HGD, HPD, MAOA, MIF, PNMT, TAT, TYR

Pathway: disulfiram pharmacodynamics pathway
The pathway of disulfiram-target interaction and of the biochemical or physiological responses to drug. The drug inhibits the enzyme acetaldehyde dehydrogenase and also appears to prevent the breakdown of dopamine. Disulfiram is used in the treatment of chronic alcoholism and also cocaine dependence. Genetic variations can cause differences in the response of the organism to the drug.
Identifier: PW:0002065
Parent terms: is a disulfiram drug pathway
